Organism: Homo sapiens
Source: Enrichr library GWAS Catalog 2025
Set type: genes mapped to variants associated with a trait
Resource: https://www.ebi.ac.uk/gwas

Genes (439):
PTPN3, SETD6, SPOCK2, CYP26A1, PRKCA, PLPP7, TMEM135, RPL22, TKT, RHOT2, ALDH8A1, FHOD3, PLEKHA6, PITX2, BMP2, ERBB4, ADAR, SH3PXD2B, TPD52, CNOT1, MRPS28, ANKRD1, YTHDC2, SPCS3, RAI1,
SESN3, RBM20, SUCLG1, TBC1D10B, AK7, SAXO5, STN1, KCNA2, PDZRN3, RPGRIP1, DCST2, DBF4B, CAV1, HRG, YPEL2, RADIL, SLC23A1, PAPOLB, DES, MICU2, EPAS1, CASQ2, GALNT8, ERC2, HSD17B6,
SGK1, TRIM63, PREP, WT1, CCT8, CD36, AMH, HACD2, SNX7, CDH17, RGS6, RYBP, WDPCP, PAM, EPS15, TRAK1, SFMBT1, PDCD2L, CASZ1, FPR1, CACNA1G, RPL3L, BAG3, KCNJ5, LPAR1,
SH3PXD2A, WDR90, RIPOR2, DOK2, TBX3, CDH2, SPEG, HSPA4, KBTBD11, SLC8A1, CEMIP, IFT81, GATA6, TSC22D2, CTNNA3, DKK1, TRIM2, WDR49, DCHS2, HDDC2, CDH11, XPO7, PROB1, USP40, PLCE1,
TBX20, KCNQ1, ARHGAP24, MEIS1, KCNJ2, NALF1, GMEB2, GSS, ZNF592, DERL3, CDC14B, SGK3, MYH6, FYN, SLC22A23, BTD, KCNH2, PROM1, MRTFB, TMEM44, PILRA, EBF1, REEP3, DSP, RAB29,
ENAH, MAP3K7CL, B3GNT7, NCOA2, CAMK2D, MZB1, TTN, RPS2, SYT10, ZMIZ1, KIAA1755, SFRP1, KLF12, EEF1A2, KCNA7, MRPS30, EEF1AKMT1, DACT1, SEPTIN1, ARHGAP19, ATP1A2, MESP2, TERF2IP, ADRB1, ADAMTS5,
ZBTB7B, ZFPM1, TRDN, RNF144B, TCEA3, CRIM1, FNDC1, HCN4, LMF1, CTAGE1, MBOAT1, FGFR1, TRPM3, WNT5B, RPS12, RAF1, HDGFL1, CCBE1, VGLL2, CAND2, CCDC170, RNF24, JMJD8, CACNB2, MYBPC3,
CCDC141, ATF1, SSH2, SRL, SH3RF2, FOXP1, HLA-DQA1, RNF10, ARHGAP42, GORAB, SMARCB1, NOS1AP, LRIG1, CCNL1, PRDM16, PROX1, LRRC4B, SSBP3, STUB1, HAND1, JCAD, SCN5A, ROS1, PALLD, IFRD1,
GOPC, PLCXD2, SLC4A3, ZNFX1, PSMG4, SRARP, MYL11, PILRB, FBXO32, MCOLN1, WNT11, CHRDL2, IGF1R, ICMT, MYRF, SUFU, CLCNKA, TRANK1, NOVA2, HAND2, LSM3, AGO2, MFHAS1, HERPUD2, COL3A1,
MS4A15, CLCN6, AMZ2, RHBDD1, MEF2D, RHBDL1, ANGPT1, CYP26C1, ABLIM3, GIPC2, PDLIM5, MANSC4, OBSCN, BAG1, FOXN3, DBH, PRDM6, NADK, KCNE1, FNDC3B, CARMIL1, BAIAP2, VCL, OSBPL6, FGGY,
PHACTR1, DPYSL5, IL17D, SF3A2, ITGA6, EXOG, UBE2R2, NUFIP2, RBM6, NDRG4, RBM19, KLHL42, ENTPD1, USP3, EFCAB5, SMYD3, RFFL, VTI1A, ZEB2, ID2, SERTAD2, JSRP1, TMEM258, DAB1, LRCH1,
PTPN12, WARS2, FADS2, GNAQ, TBCA, DDX25, PIK3R3, RAPGEF2, MYOZ1, SPATA24, ATP1B3, XCL1, SNRNP70, SENP2, LYPLAL1, NPR3, MKLN1, PLCL1, RNF151, CCDC54, SLC25A26, FAM184A, NGDN, CDH13, TMEM245,
HSPB7, KCNQ4, BCAT1, SPATS2L, ESRRG, NDST4, DPM3, MESD, KCTD1, RSPO3, CDC123, EIF4B, ZNF48, NR3C2, MYOCD, NAV2, SLC16A12, SLC38A2, SGIP1, GJA1, FEN1, RBPMS2, NME7, TLE3, NKX2-5,
CACNA1C, COQ5, HLA-DPA1, HEY2, ZDHHC5, CCDC136, TNNT2, SPTBN1, SHH, EXOC6, MED19, FLRT2, MYO18B, CWC27, MAP2K4, SYNPO2L, LDB3, MYH11, ADTRP, COG5, PPP2R3A, MAST4, TMX2, JADE2, PLEC,
MMP15, FPR3, GLUL, GPI, DPT, NFIA, PUS3, FGFR2, FAM219B, LITAF, MESP1, PPARGC1A, LSMEM1, SMAD3, ADAM11, KLHL38, SCN10A, MTSS1, INTS7, KCND3, HYLS1, DEFB136, SCYL1, CBX4, ACHE,
OR8B8, USP8, FETUB, TFAP4, MCPH1, DENND5B, RNF207, SLC35F1, NDUFB10, IRX4, KIF5B, SETBP1, XRCC4, SMAD7, NEK10, TNS2, THRB, SIPA1L1, TBX5, MAPRE2, PHLDB2, TMEM182, UFSP1, ADAMTS18, KAT6B,
CHMP5, TAB2, RBM38, ZNF358, CD46, CLPB, SPI1, TRIB2, ATXN2L, EPHA7, RXRG, FNDC3A, ATP1B1, ZFC3H1, FAAP20, CNTNAP2, SLC41A1, HCK, CDIN1, AXL, FBXO8, SHOX2, MCTP2, GOSR2, ZFPM2,
CILP, GOLM2, CDKN1A, EFNA1, SLC50A1, E2F6, GPNMB, MLF1, HRCT1, ST7, MPI, SUPT16H, ZNF462, GINS3

Gene set: ELECTROCARDIOGRAM MORPHOLOGY (AMPLITUDE AT TEMPORAL DATAPOINTS)
